# PMC6935105-40170 2019 206 MOESM9 ESM.xlsx-HIF2 Up VENN-595 Elements Included Exclusively In HIF2 Peaks

Organism: Homo sapiens
Source: Enrichr library Rummagene signatures
Set type: gene sets mined from supplementary tables of open-access papers
Resource: https://rummagene.com/

Labelled up (590):
UNC119B, MAFF, EED, VCL, JADE1, SPG21, CDON, CDKN1C, PSMC4, LZIC, NOC3L, RFESD, TFRC, GNL2, CHAF1A, AK4P3, NCOA5, H2AC8, SF3B2, POM121C, CABIN1, NNT, TMX1, PI4KA, PKD1,
TBL2, STARD4, KMT2E, RAB6C, RBX1, LCMT2, AK4, PFKFB3, LNPK, IPO13, CFDP1, PGRMC1, EPN1, SMARCC1, GALNT2, FASTKD4, NEMP2, RELA, TBC1D32, CCDC47, LZTR1, ADD1, RELT, PPP4R3B, TRIT1,
TMPPE, TXNL1, KANSL1L, SLC16A3, EVX2, MTERF3, DUSP1, YIF1B, CAPN2, POM121B, NDUFC2-KCTD14, SMYD3, SYAP1, UPP2, MAST2, PGBD2, ASH2L, PDK3, DDX50, PRKRA, EML4, ACVR1, CAPZA2, RAD18, NIPA2,
ARB2A, CUTA, BTBD1, PLEKHA8P1, SLC25A13, ZNF561, VPS37C, DUSP12, SZT2, TRIM33, ATP13A2, GATA6, SFPQ, KDM4B, MALT1, ACBD6, ESYT2, BCL10, REPIN1, ENDOD1, SLC25A40, CTNNB1, RAD51C, XRRA1, SNX3,
GTF2IRD2B, PARP1, PDIK1L, MIX23, RO60, PLEKHA8, P4HB, GPT2, KDM4A, PPP1R21, UNK, CARMIL1, ANKRD11, MIOS, EIF4A3, KIFC1, SEC61G, ODAD1, BLOC1S3, XXYLT1, PJVK, GAL3ST3, TK1, NUP42, C2CD3,
VKORC1, DHFR, EXOSC5, MFGE8, TENT4B, CNOT9, BLOC1S4, RAN, DRAP1, NOD2, DHX30, DOT1L, MTHFD1L, METTL23, KIFBP, CNIH1, DDI2, RNMT, SRSF3, YDJC, DDX41, PDAP1, CCSAP, FAM162A, OPA3,
SLC12A6, RAB6A, UCHL5, ABCB10, LIMD1, ALG9, DDX46, PPIL2, TMEM64, GPD1L, SRSF4, HSPA9, WRNIP1, CHML, TET2, MAP1LC3B2, PC, NDC1, CYP20A1, IRF2BP1, RAVER1, DUT, AGGF1, USP6, TGFBR1,
PPP2R5E, H4C13, H4C5, PDE3B, ZBTB1, POR, GNB1L, RCC1, NCLN, PPARGC1B, MAP3K4, KCNK6, NPPB, GPR180, BRK1, CORO1C, TOMM20, ACSF3, SEC61B, IFT172, RNF187, ABCC5, UBE2Z, SRBD1, PDXP,
PDCD6IP, SNX14, CEP85, VDAC2, TFB2M, SDF4, DHCR24, NMNAT1, PKP3, HECTD1, USP48, GNL3, SYNCRIP, DNAJC11, WASF2, GDPD5, PCMT1, REEP3, DRAM1, GPAT4, NIPAL3, PPP1R3G, ASXL2, HOXD10, DDHD2,
KCTD11, BUD31, SYNGAP1, MOB4, SKIL, MCCC1, RBM43, IL17RA, EI24, SLC12A2, BCKDHB, STAU1, GLB1, FIGNL1, APIP, TSNAX, DARS1, MCM3AP, TPI1, SAYSD1, ATP10D, LRRC37A3, PBRM1, CENPP, FAM168B,
USP3, CDK11A, H2BC11, TFF3, TMEM248, SNAP29, YPEL1, TMEM14B, H4C6, ZCWPW2, USP28, UBC, TMEM214, RPL14, SMYD2, UBE2K, CTDP1, PLCD1, RPS3, SERTAD1, IBA57, B3GALT6, COQ6, SMARCAD1, RIPOR1,
H4C12, TMEM179B, LRRC37B, NSMCE3, TFG, THOC6, KLHL36, BUD23, HOXD12, CDC42EP3, MTFP1, EIF4A1, MGRN1, FGGY, TMEM50B, KDM7A, AIFM2, SDHAF1, SYPL1, CYC1, USP32, AHCTF1, ZNF354B, GTF2IRD2, MAP2K1,
CPEB2, TSPAN14, ALG6, CAPN15, TXN, CAPN7, MAPDA, STX7, NIT2, TFAM, GGACT, DENND4B, H4C4, TLCD3A, SH3GL1, LMLN, DNAJC30, MLH3, CD320, TMEM14DP, KCTD3, DPH7, DNAI1, AKAP9, LRRC37A2,
MIF, NOL8, GET1, NDUFB7, PRPF6, MTR, PMS1, MTCH2, CAPZB, UFSP2, AAGAB, TRIM39, ZNF292, MINDY2, FBXO21, AFMID, LPIN2, NCKIPSD, HM13, SMIM13, SNX2, POM121, PTCH1, ZKSCAN2, REL,
NAT10, MRPS15, ZBTB37, CDC73, ZFYVE9, FXN, YBEY, DUSP5, MSH3, FRG1, KHDRBS1, RYBP, NCBP2L, TAOK1, AGPAT5, ZNF326, RAB6D, H4C3, AK2, ZNF770, FEM1C, KDM4C, DDX42, H4C14, LAMTOR5,
H4C9, ZCCHC8, ZNF653, ORMDL1, SPCS2, SNAPC3, MLXIP, TMEM45A, TBC1D9B, TXNDC11, AHCYL1, CYCS, DHFR2, TAB1, PEMT, UBE2V2, ZNF341, ZNF266, SLC6A6, PTP4A2, ASL, PTGFRN, SNX27, PPME1, SNAPIN,
PDHX, COQ9, PSMA1, NENF, USP7, MAK, NDUFC2, RSBN1, PPP2R5B, VDAC1, PRICKLE3, PGK1, USP37, EFEMP2, ZNF280B, CCNT1, INSIG1, PPP1R8, HEMK1, PDIA6, FEZ2, MAP3K2, PRICKLE4, FOXK2, CDK11B,
ERAP1, NAMPT, CREB3L2, EMP3, RPS8, IPPK, ZBTB35, ARL5A, TMEM95, SPOPL, HEYL, KAT5, MRPL40, JUND, PPP1R11, TRIM58, ACOT6, H2AC4, KDSR, PHF19, LONP1, PGBD1, CYB5R4, UBA6, TMEM14C,
PPP1R12B, NCAPG, EPS15L1, H4C1, TAL1, ASNS, SDF2L1, PPM1F, ELOVL1, KDM3A, MTHFR, KPNB1, SLTM, CLCN2, MSL3, H6PD, CLDN6, IMMP2L, B3GALNT2, HIPK3, TMEM14EP, RELL2, OST4, NOCT, DYRK1B,
ANKLE2, ATG10, NRF1, MIMS1, DUS3L, CNPY3, RBPJ, ZNF880, MAP1LC3B, PGAM1, CNOT2, GUK1, OXSM, TEX10, MAD2L1BP, TMEM87B, ALG2, KXD1, RNASET2, GLRX2, HDAC3, ATP5PO, GAN, EEFSEC, GTF2I,
KRABD3, RHOT1, FBXO5, TRMU, SIK2, ENTPD4, BTAF1, FKBP9, NUP58, WWOX, TCF15, IKZF2, KAT6B, H4C15, MRPL45, TPGS2, HNRNPUL2, PUS7, FAF1, CNST, TENT4A, METAP1D, NUP43, PPP1CB, HOXD11,
NUCLEOLIN, NCOA6, QSOX2, AFF4, XYLB, HILPDA, TNFRSF12A, CSRNP1, UGDH, ENO1, EDEM1, CCDC107, H4C2, LTN1, LDHA, G3BP1, JMJD6, MTX1, NMRK1, AZI2, RHEBL1, LIX1L, PGAM4, TTC21B, LRRC37A,
H4C11, SEMA7A, TIMM22, BHLHE40, MKLN1, COXFA4, GPR107, SMIM11, CATSPERD, ZNF562, PPP1R3B, CIAPIN1, H4C8, DLG1, OSTF1, MAPK7, CUL9, BMPR2, XPNPEP1, MED8, TARDBP, AKAP10, GPN3, PDIA3, H4C16,
NCBP2, TEX14, POLD2, DBF4, OPN3, WDR45B, GGCX, PDK1, HOXD13, CBX8, PEX5, ANAPC1, MPI, HIRA, PRMT6

Study: PMC6935105
